Organism: Rattus norvegicus
Source: miEAA, miRWalk GO mature

microRNAs (5):
rno-miR-200a-3p, rno-miR-200b-3p, rno-miR-200c-3p, rno-miR-34a-5p, rno-miR-429

microRNA set: GO0048704 embryonic skeletal system morphogenesis
